abnormal visual behavior
Xenopus laevis, Xenbase phenotype annotations

An anomaly in visual behavior.

Identifier: XPO:0131404

Genes whose perturbation gives this phenotype (3):
- dnase2b.S (deoxyribonuclease II beta S homeolog): CRISPR PMID:31872467
- pax6.L (paired box 6 L homeolog): CRISPR PMID:31872467
- pax6.S (paired box 6 S homeolog): CRISPR PMID:31872467
